# Positive Regulation of Keratinocyte Differentiation (GO:0045618)

Organism: Homo sapiens
Source: Enrichr library GO Biological Process 2026
Set type: genes annotated to a Gene Ontology biological process
Resource: http://www.geneontology.org/

Genes (19):
- COPS3 (COP9 signalosome subunit 3)
- CYP27B1 (cytochrome P450 family 27 subfamily B member 1)
- DSG1 (desmoglein 1)
- DSP (desmoplakin)
- ETV4 (ETS variant transcription factor 4)
- FOXC1 (forkhead box C1)
- IL20 (interleukin 20)
- MACROH2A1 (macroH2A.1 histone)
- MACROH2A2 (macroH2A.2 histone)
- MED1 (mediator complex subunit 1)
- NCOA3 (nuclear receptor coactivator 3)
- NME2 (NME/NM23 nucleoside diphosphate kinase 2)
- NUMA1 (nuclear mitotic apparatus protein 1)
- PKP1 (plakophilin 1)
- PRKCH (protein kinase C eta)
- SPRR5 (small proline rich protein 5)
- TRIM16 (tripartite motif containing 16)
- VDR (vitamin D receptor)
- ZBED2 (zinc finger BED-type containing 2)
